Organism: Homo sapiens
Source: miEAA, miRTarBase mature

microRNAs (1):
hsa-miR-335-5p

microRNA set: RARRES2
